Organism: Bos taurus
Source: Gene Ontology annotations
Aspect: biological process
Evidence codes: IEA electronic annotation; ISS sequence or structural similarity

Genes annotated directly (3):
- GATA3 (GATA binding protein 3): involved in, ISS
- SIX1 (SIX homeobox 1): involved in, IEA
- SIX4 (SIX homeobox 4): involved in, IEA

GO term: positive regulation of ureteric bud formation
Any process that increases the rate or extent of the developmental process pertaining to the initial formation of the ureteric bud from the Wolffian duct.
Identifier: GO:0072107
Parent terms: is a regulation of ureteric bud formation; is a positive regulation of animal organ morphogenesis; is a positive regulation of epithelial tube formation
Regulates: positively regulates ureteric bud formation
